Organism: Mus musculus
Source: Gene Ontology annotations
Aspect: biological process
Evidence codes: IBA biological aspect of ancestor; IEA electronic annotation; IMP mutant phenotype; ISO sequence orthology; ISS sequence or structural similarity

Genes annotated directly (5):
- Dgke (diacylglycerol kinase, epsilon): involved in, IEA
- Ajuba (ajuba LIM protein): acts upstream of or within, IMP PMID:15870270
- Far1 (fatty acyl CoA reductase 1): involved in, IEA; ISO
- Hdhd5 (haloacid dehalogenase like hydrolase domain containing 5): involved in, IBA
- Cln3 (CLN3 lysosomal/endosomal transmembrane protein, battenin): involved in, ISS; IEA; ISO

Further genes annotated to more specific terms (157):
Dgkg, Alox15, Pi4k2a, Uvrag, Atm, Impa2, Pitpnc1, Cwh43, Lpcat1, Prkaa1, Pip5k1a, Ptpmt1, Pigf, Fig4, Impa1, Agpat2, Slc30a5, Inpp4b, Cept1, Ip6k1, Smg1, Sh3glb1, Pik3cg, Hycc2, Pik3r4,
Lclat1, Itpkb, Pigm, Dgki, Inpp4a, Pip5k1b, Pgap4, Ip6k2, Pgs1, Pi4ka, Tamm41, Agpat5, Pik3cb, Efr3b, Chkb, Pigz, Pld2, Pcyt1b, Pcyt1a, Dpm2, Pisd, Lpcat2, Abhd8, Ube3c, Itpkc,
Pip5k1c, Tmem150a, Pign, Gusb, Dhrs7b, Pigl, Piga, Ttc7b, Pigq, Pigs, Lcat, Abhd5, Agpat3, Ip6k3, Pgap3, Vac14, Dgkd, Atg14, Prkaa2, Pnpla3, Pip4k2a, Pigv, Pik3c2a, Pigk, Ttc7,
Pik3c2b, Spata18, Pitpnm2, Pla2g4a, Mtmr3, Apoa1, Ptprq, Mppe1, Kat5, Dgka, Gpat3, Lipi, Pcyt2, Mtmr4, Pi4kb, Pip4k2c, Pigo, Pip5kl1, Pigx, Etnk1, Becn1, Arv1, Pgap1, Chpt1, Pik3c2g,
Dgkq, Lpcat3, Pigh, Apoa2, Selenoi, Fgf7, Gpaa1, Pigyl, Plcg2, Pi4k2b, Pigu, Inpp5e, Cdipt, Cds1, Pld1, Itpka, Dgkh, Dpm1, Pigt, Pip4k2b, Pla2g5, Pigw, Dgkz, Agpat4, Cds2,
Gpat2, Dgkb, Pgap2, Mboat7, Pemt, Pik3cd, Dgkk, Gpat4, Chka, Zranb1, Pla2g4c, Pik3r1, Agpat1, Ptdss1, Abhd4, Pyurf, Ptdss2, Gpam, Etnk2, Hycc1, Pik3c3, Pigc, Pigp, Pigg, Pigb,
Liph, Fabp5, Plscr1, Sh3yl1, Inppl1, Crls1, Pik3ca

GO term: glycerophospholipid biosynthetic process
The chemical reactions and pathways resulting in the formation of glycerophospholipids, any derivative of glycerophosphate that contains at least one O-acyl, O-alkyl, or O-alkenyl group attached to the glycerol residue.
Identifier: GO:0046474
Synonyms: glycerophospholipid anabolism; glycerophospholipid biosynthesis; glycerophospholipid formation; glycerophospholipid synthesis; phosphoglyceride biosynthesis; phosphoglyceride biosynthetic process
Parent terms: is a glycerophospholipid metabolic process; is a phospholipid biosynthetic process; is a glycerolipid biosynthetic process
Child terms with annotated genes: GPI anchor biosynthetic process (33); phosphatidylethanolamine biosynthetic process (12); phosphatidic acid biosynthetic process (23); phosphatidylglycerol biosynthetic process (6); phosphatidylcholine biosynthetic process (19); phosphatidylserine biosynthetic process (3); phosphatidylinositol biosynthetic process (15); platelet activating factor biosynthetic process (5); CDP-diacylglycerol biosynthetic process (13); phosphatidylinositol phosphate biosynthetic process (50)
